GO Cellular Component Annotations 2023
Organism: Homo sapiens
Source: Harmonizome
curated annotations of genes with cellular components

elastic fiber: EFEMP2, ELN, FBLN1, FBLN5, MFAP4
  An extracellular matrix part that consists of an insoluble core of polymerized tropoelastin monomers and a surrounding mantle of microfibrils. Elastic fibers provide elasticity and recoiling to tissues and organs, and maintain structural integrity against mechanical strain. (Gene Ontology, GO_0071953)
terminal web: COBL
glomerular endothelium fenestra: CD34
  A large plasma membrane-lined circular pore that perforates the flattened glomerular endothelium and, unlike those of other fenestrated capillaries, is not spanned by diaphragms; the density and size of glomerular fenestrae account, at least in part, for the high permeability of the glomerular capillary wall to water and small solutes. (Gene Ontology, GO_0036053)
sex chromosome: HNRNPU, MACROH2A1, PCGF3, PCGF5, SMC5, SMC6
  A chromosome involved in sex determination. (Gene Ontology, GO_0000803)
cardiac myofibril: DES, MYBPC3, MYL2, TNNI3, TNNT2
axon cytoplasm: ZC3H14
dopaminergic synapse: FLOT1, RAB3B
proximal dendrite: GIGYF2, GSK3A, MAP2, SLC1A1
hippocampal mossy fiber to CA3 synapse: PDYN, SLC39A3
plasma membrane bounded cell projection cytoplasm: DYNC2I2
  All of the contents of a cell projection, excluding the plasma membrane surrounding the projection. (Gene Ontology, GO_0032838)
neuron spine: DLG4, GRIA1, HOMER1, SHANK3, SLC9A5
  A small membranous protrusion, often ending in a bulbous head and attached to the neuron by a narrow stalk or neck. (Gene Ontology, GO_0044309)
chromaffin granule: ANXA7, CHGA, CTSL, CYB561, SRI
  Specialized secretory vesicle found in the cells of adrenal glands and various other organs, which is concerned with the synthesis, storage, metabolism, and secretion of epinephrine and norepinephrine. (Gene Ontology, GO_0042583)
interstitial matrix: COL14A1, KAZALD1, VIT
  A type of extracellular matrix found in interstitial connective tissue, characterized by the presence of fibronectins, proteoglycans, and types I, III, V, VI, VII and XII collagens. (Gene Ontology, GO_0005614)
podocyte foot: SLC43A1
spot adherens junction: PGM5
  A small cell-cell adherens junction assembled during the cellularization stage of insect embyrogenesis; spot adherens junctions later fuse to form the zonula adherens. (Gene Ontology, GO_0005914)
Myc-Max complex: MAX, MYC
  A transcription factor complex that consists of a heterodimer of the bHLH-ZIP proteins Myc and Max. (Gene Ontology, GO_0071943)
BRCA1-BARD1 complex: BARD1, BRCA1
  A heterodimeric complex comprising BRCA1 and BARD1, which possesses ubiquitin ligase activity and is involved in genome maintenance, possibly by functioning in surveillance for DNA damage. (Gene Ontology, GO_0031436)
astrocyte end-foot: ADGRG1, AQP4, ATP1B2, SLC2A13
  Terminal process of astrocyte abutting non-neuronal surfaces in the brain. (Gene Ontology, GO_0097450)
meiotic spindle: FBXO5, HSPA2, SHCBP1L, SIRT2, TUBB8
  A spindle that forms as part of meiosis. Several proteins, such as budding yeast Spo21p, fission yeast Spo2 and Spo13, and C. elegans mei-1, localize specifically to the meiotic spindle and are absent from the mitotic spindle. (Gene Ontology, GO_0072687)
ERBB3:ERBB2 complex: ERBB2, ERBB3
caspase complex: CASP9
rDNA heterochromatin: BAZ2A, RRP8, SIRT1, SUV39H1
  A region of heterochromatin located at the rDNA repeats in a chromosome. (Gene Ontology, GO_0033553)
BLOC-3 complex: HPS1, HPS4
  A protein complex required for the biogenesis of specialized organelles of the endosomal-lysosomal system, such as melanosomes and platelet dense granules. The human complex contains the Hps1 and Hps4 proteins. (Gene Ontology, GO_0031085)
interleukin-12 receptor complex: IL12RB1, JAK2, TYK2
  A protein complex that binds interleukin-12; comprises a beta1 and a beta2 subunit. (Gene Ontology, GO_0042022)
Parkin-FBXW7-Cul1 ubiquitin ligase complex: CUL1, FBXW7, PRKN
  A ubiquitin ligase complex containing Parkin (PARK2), the F-box protein FBXW7 (also called SEL-10) and a cullin from the Cul1 subfamily; substrate specificity is conferred by the F-box protein. (Gene Ontology, GO_1990452)
myosin II filament: MYH10, MYH7B, MYH9
  A bipolar filament composed of myosin II molecules. (Gene Ontology, GO_0097513)
m-AAA complex: AFG3L2, SPG7
  Protease complex of the mitochondrial inner membrane that is involved in mitochondrial protein turnover and in processing of proteins imported into mitochondria. (Gene Ontology, GO_0005745)
extrinsic component of postsynaptic endosome membrane: GRIPAP1
extrinsic component of synaptic membrane: HIP1
tRNA (m7G46) methyltransferase complex: METTL1, WDR4
